# nitric-oxide synthase inhibitor activity

Organism: Rattus norvegicus
Source: Gene Ontology annotations
Aspect: molecular function
Evidence codes: IDA direct assay; IEA electronic annotation; ISO sequence orthology; ISS sequence or structural similarity

Binds to and stops, prevents or reduces the activity of nitric oxide synthase.

Genes annotated directly (4):
- Atp2b4 (ATPase plasma membrane Ca2+ transporting 4): enables, IEA; ISO
- Cav1 (caveolin 1): enables, ISO
- Ddah1 (dimethylarginine dimethylaminohydrolase 1): enables, ISS; IEA; ISO
- Dynll1 (dynein light chain LC8-type 1): enables, IDA PMID:8864115

Identifier: GO:0036487
Synonyms: nitric oxide synthase inhibitor activity; NOS inhibitor activity
Parent terms: is a enzyme inhibitor activity; is a nitric-oxide synthase regulator activity
